# familial partial lipodystrophy type 6

Organism: Mus musculus
Source: Alliance of Genome Resources disease annotations
Evidence codes: IEA electronic annotation

A familial partial lipodystrophy characterized by autosomal recessive inheritance that has material basis in mutation in the LIPE gene on chromosome 19q13.

Associated genes (1):
- Lipe (lipase E, hormone sensitive type): implicated via orthology, IEA based on LIPE (Hsa)

Identifier: DOID:0070206
Synonyms: familial partial lipodystrophy associated with LIPE mutations; FPLD6; LIPE-related condition; LIPE-related familial partial lipodystrophy; LIPE-related FPLD
Parent terms: is a familial partial lipodystrophy; is a autosomal recessive disease
